Gene set: Chromosome 5 trisomy 5q
Species: Homo sapiens
Database: Enrichr library Rare Diseases AutoRIF Gene Lists
Set type: genes associated with a disease
Resource: https://amp.pharm.mssm.edu/geneshot/

Genes (36):
- ASXL1 (ASXL transcriptional regulator 1)
- CD4 (CD4 molecule)
- CD74 (CD74 molecule)
- CHAT (choline O-acetyltransferase)
- CHL1 (cell adhesion molecule L1 like)
- CNTN4 (contactin 4)
- CSF1 (colony stimulating factor 1)
- CSF1R (colony stimulating factor 1 receptor)
- CUX1 (cut like homeobox 1)
- DNMT3A (DNA methyltransferase 3 alpha)
- DOCK10 (dedicator of cytokinesis 10)
- ETV6 (ETS variant transcription factor 6)
- FGFR4 (fibroblast growth factor receptor 4)
- HP (haptoglobin)
- INS (insulin)
- JAK2 (Janus kinase 2)
- MN1 (MN1 proto-oncogene, transcriptional regulator)
- MSX2 (msh homeobox 2)
- NKX2-5 (NK2 homeobox 5)
- NRAS (NRAS proto-oncogene, GTPase)
- NSD1 (nuclear receptor binding SET domain protein 1)
- POLE (DNA polymerase epsilon, catalytic subunit)
- PRL (prolactin)
- PTER (phosphotriesterase related)
- PTGER3 (prostaglandin E receptor 3)
- RARS1 (arginyl-tRNA synthetase 1)
- RPS14 (ribosomal protein S14)
- RUNX1 (RUNX family transcription factor 1)
- SALL4 (spalt like transcription factor 4)
- SF3B1 (splicing factor 3b subunit 1)
- SRSF2 (serine and arginine rich splicing factor 2)
- TBX5 (T-box transcription factor 5)
- TET2 (tet methylcytosine dioxygenase 2)
- TP53 (tumor protein p53)
- U2AF1 (U2 small nuclear RNA auxiliary factor 1)
- ZRSR2 (zinc finger CCCH-type, RNA binding motif and serine/arginine rich 2)
